microRNA set: regulation of kainate selective glutamate receptor activity (GO:2000312)
Species: Mus musculus
Database: miEAA, GO Annotations indirect mature

microRNAs (2):
- mmu-miR-30e-5p
- mmu-miR-340-5p
